Gene set: MP_ABNORMAL_SECONDARY_PALATE_MORPHOLOGY
Species: Mus musculus
Database: MSigDB 2026.2.Mm, Mammalian Phenotype Ontology
Description: any structural anomaly of the portion of the palate formed by the growth of the two palatine shelves medially and their mutual fusion in the midline
Exact source: MP:0013550

Members (161):
Snai2, Pds5b, Pkdcc, Gskip, Satb2, Pdgfc, Fras1, Ror2, Zeb1, Bpnt2, Tcof1, Gas1, Sox9, Crk, Csrnp1, Kcnj13, Sox5, Rspo2, Golgb1, Memo1, Wdr19, Inhba, Gsk3b, Fgf18, Gli2,
Fgf9, Mnt, Cdk13, Crkl, Rad23b, Phc1, Fgfr3, Ryr1, Ctnnbip1, Fgfr1, Mn1, Gli3, Dhcr7, Sostdc1, Luzp1, Fst, Eya1, Sirt1, Dlx5, Nedd4, Grb2, Pak1ip1, Lmna, Cdkn1c, Sh3pxd2a,
Fgf10, Tbx1, Osr2, Pdgfra, Prickle1, Tbx2, Trps1, Sim2, Krt6b, Pds5a, Efnb1, Fuz, Eda, Msx1, Hhat, Gsc, Itgav, Col2a1, Ccn2, Arl6, Sp8, Csgalnact1, Tiparp, Hyal2, Skor2,
Hoxa2, Cyp51, Tgfbr3, Pbx1, Tgfb3, Bnc2, Dph1, Crebbp, Pitx1, Tbx10, Cacna1s, Prrx1, Shox2, Hs2st1, Tgfb2, Hand2, Foxn3, Tbx3, Zfp950, St14, Rfng, Tbx22, Fgfr2, Dhrs3, Tmem107,
Loxl3, Runx2, Sumo1, Flna, Foxf2, Lhx8, Tshz1, Fign, Jag2, Ednrb, Myh10, Ptch1, Dlx2, Irf6, Arid5b, Chrd, Meox2, E330023G01Rik, Esrp1, Spry2, Prdm16, Ift88, Bmp7, Ryk, Pax9,
Ece1, Schip1, Krt6a, Cdon, Gad1, Sfn, Adgra2, Chuk, Ntn1, Gab1, Six2, Vax1, Specc1l, Chd7, Sox2, Foxc2, Pax6, Tfap2a, Cask, Wiz, Jmjd6, Glg1, Slc32a1, Kat6a, Alx1,
Hoxa3, Sall3, Ripk4, Zfhx4, Eya4, Dlg1, Sgpl1, Ift172, Nosip, Kcnj2, Arhgap29
